Organism: Homo sapiens
Source: miEAA, miRWalk Organs mature

microRNAs (3):
- hsa-miR-146a-5p
- hsa-miR-203a-3p
- hsa-miR-31-5p

microRNA set: Epidermis
